Abnormality of body height
Homo sapiens, DisGeNET, all sources

UMLS: C4025901
Class: Finding

Score 0.1 to 0.3 (18):
- DUSP6 (dual specificity phosphatase 6)
- FGF8 (fibroblast growth factor 8)
- FGFR1 (fibroblast growth factor receptor 1)
- GNRH1 (gonadotropin releasing hormone 1)
- GNRHR (gonadotropin releasing hormone receptor)
- ANOS1 (anosmin 1)
- KISS1 (KiSS-1 metastasis suppressor)
- TAC3 (tachykinin precursor 3)
- TACR3 (tachykinin receptor 3)
- FGF17 (fibroblast growth factor 17)
- HS6ST1 (heparan sulfate 6-O-sulfotransferase 1)
- NSMF (NMDA receptor synaptonuclear signaling and neuronal migration factor)
- CHD7 (chromodomain helicase DNA binding protein 7)
- WDR11 (WD repeat domain 11)
- PROK2 (prokineticin 2)
- SPRY4 (sprouty RTK signaling antagonist 4)
- KISS1R (KISS1 receptor)
- PROKR2 (prokineticin receptor 2)
